Organism: Homo sapiens
Source: DSigDB
Evidence: ChEMBL activity

Targets (1):
- RPS6KA1 (ribosomal protein S6 kinase A1)

Compound: CI-1040
